protein localization to cortical microtubule cytoskeleton
Arabidopsis thaliana, Gene Ontology annotations

A process in which a protein is transported to, or maintained at, a location within the cortical microtubule cytoskeleton.

Identifier: GO:0072699
Synonyms: protein localisation to cortical microtubule cytoskeleton
Parent terms: is a protein localization to cell cortex; is a protein localization to microtubule cytoskeleton
Aspect: biological process
Evidence codes: IBA biological aspect of ancestor; IDA direct assay; IEA electronic annotation; IMP mutant phenotype

Genes annotated directly (4):
- AT4G18570 (Tetratricopeptide repeat (TPR)-like superfamily protein): acts upstream of or within, IMP PMID:35975703 | involved in, IBA
- CSI1 (binding protein): involved in, IDA PMID:24368796; IBA; IEA
- AT1G77460 (CELLULOSE SYNTHASE INTERACTIVE 3): involved in, IDA PMID:24368796; IBA; IEA
- IQD5 (IQ-domain 5): involved in, IMP PMID:30407556; IBA

Genes annotated directly: involved in, IBA (4):
- AR791 (actin binding protein family)
- AT1G48280 (hydroxyproline-rich glycoprotein family protein)
- AT1G44120 (CELLULOSE SYNTHASE INTERACTIVE 2)
- AT1G07120 (CHUP1-like protein)
